neurotransmitter receptor localization to postsynaptic specialization membrane
Rattus norvegicus, Gene Ontology annotations

A process in which a neurotransmitter is transported to, or maintained in, a location within the membrane adjacent to a postsynaptic specialization (e.g. postsynaptic density).

Identifier: GO:0099645
Synonyms: neurotransmitter receptor localisation in postsynaptic specialization membrane
Parent terms: is a protein-containing complex localization; is a receptor localization to synapse; is a regulation of postsynaptic membrane neurotransmitter receptor levels; is a protein localization to postsynaptic specialization membrane
Aspect: biological process
Evidence codes: EXP inferred from experiment; IBA biological aspect of ancestor; IDA direct assay; IEA electronic annotation; IEP expression pattern; IMP mutant phenotype; ISO sequence orthology

Genes annotated directly (9):
- Nptx2 (neuronal pentraxin 2): involved in, IDA (occurs in glutamatergic synapse; occurs in spinal cord) PMID:10399937; IMP (occurs in glutamatergic synapse; occurs in spinal cord) PMID:10399937
- Neto2 (neuropilin and tolloid like 2): involved in, IDA (occurs in glutamatergic synapse; occurs in hippocampal formation) PMID:26720915; IMP (occurs in glutamatergic synapse; occurs in hippocampal formation) PMID:26720915; IBA
- Gnai1 (G protein subunit alpha i1): involved in, IDA (occurs in glutamatergic synapse; occurs in hippocampal formation) PMID:16299499; IEP (occurs in glutamatergic synapse; occurs in hippocampal formation) PMID:16299499
- Gpsm2 (G-protein signaling modulator 2): involved in, IDA PMID:16299499
- Nptx1 (neuronal pentraxin 1): involved in, EXP (occurs in glutamatergic synapse; occurs in retina) PMID:29024665; IDA (occurs in glutamatergic synapse; occurs in retina) PMID:29024665; IMP (occurs in glutamatergic synapse; occurs in retina) PMID:29024665
- Git1 (GIT ArfGAP 1): involved in, IDA (occurs in GABA-ergic synapse; occurs in cerebral cortex) PMID:25284783; IMP (occurs in GABA-ergic synapse; occurs in cerebral cortex) PMID:25284783
- Dlg1 (discs large MAGUK scaffold protein 1): involved in, IDA (occurs in glutamatergic synapse; occurs in cerebral cortex) PMID:12805297; IDA (occurs in glutamatergic synapse; occurs in hippocampal formation) PMID:12805297; IMP (occurs in glutamatergic synapse; occurs in cerebral cortex) PMID:12805297; IMP (occurs in glutamatergic synapse; occurs in hippocampal formation) PMID:12805297; 2 more
- Neto1 (neuropilin and tolloid like 1): involved in, IBA; IEA; ISO
- Gphn (gephyrin): involved in, IDA (occurs in glycinergic synapse; occurs in spinal cord) PMID:8264797; IMP (occurs in glycinergic synapse; occurs in spinal cord) PMID:8264797; IEA; ISO

Genes annotated directly: involved in, ISO (10):
Olfm2, Erbb2, C1ql3, Nrxn3, Vwc2, Erbb4, Nptxr, Dlg4, Adam22, Dlg2

Genes annotated directly: involved in, IEA; ISO (8):
Cacng3, Cacng7, C1ql2, Cnih3, Cacng2, Lgi1, Lhfpl4, Rapsn
